Organism: Macaca mulatta
Source: Gene Ontology annotations
Aspect: biological process
Evidence codes: IBA biological aspect of ancestor

Genes annotated directly (3):
- EXOSC9 (exosome component 9): involved in, IBA
- EXOSC7 (exosome component 7): involved in, IBA
- EXOSC8 (exosome component 8): involved in, IBA

GO term: U5 snRNA 3'-end processing
Any process involved in forming the mature 3' end of a U5 snRNA molecule.
Identifier: GO:0034476
Synonyms: U5 snRNA 3' end processing
Parent terms: is a snRNA 3'-end processing
